Organism: Mus musculus
Source: Gene Ontology annotations
Aspect: molecular function
Evidence codes: IDA direct assay; IEA electronic annotation; ISO sequence orthology; ISS sequence or structural similarity

Genes annotated directly (3):
- Pus1 (pseudouridine synthase 1): enables, ISS; IEA; ISO
- Sra1: enables, ISO
- Thra (thyroid hormone receptor alpha): enables, IDA PMID:15180993

Shown not to apply (1):
- Sra1 : enables, ISS

GO term: steroid receptor RNA activator RNA binding
Binding to a steroid receptor RNA activator RNA (SRA). SRA enhances steroid hormone receptor transcriptional activity as an RNA transcript by an indirect mechanism that does not involve SRA-steroid receptor binding.
Identifier: GO:0002153
Synonyms: SRA binding
Parent terms: is a single-stranded RNA binding
